Organism: Candida tropicalis MYA-3404
Source: Gene Ontology annotations
Aspect: biological process
Evidence codes: IEA electronic annotation

Genes annotated directly (3):
- ATF1 (Atf1p): acts upstream of or within, IEA
- CTRG_01505 (N-acetyltransferase): acts upstream of or within, IEA
- CTRG_02561: acts upstream of or within, IEA

Further genes annotated to more specific terms (38):
- ERG3 (C-5 sterol desaturase)
- THI13 (4-amino-5-hydroxymethyl-2-methylpyrimidine phosphate synthase)
- GDE1 (glycerophosphocholine phosphodiesterase)
- DAK2 (dihydroxyacetone kinase)
- THI6 (bifunctional hydroxyethylthiazole kinase/thiamine-phosphate diphosphorylase)
- ERG251 (Erg251p)
- AFL1 (inositol polyphosphate kinase)
- PHHB (4a-hydroxytetrahydrobiopterin dehydratase)
- IDP2 (isocitrate dehydrogenase (NADP(+)))
- UPC2 (Upc2p)
- ERG24 (delta(14)-sterol reductase)
- ARD (Ardp)
- HOG1 (mitogen-activated protein kinase)
- ERG6 (sterol 24-C-methyltransferase)
- CTRG_05951 (uncharacterized protein)
- DPP3 (bifunctional diacylglycerol diphosphate phosphatase/phosphatidate phosphatase)
- ADR1 (DNA-binding transcription factor)
- ERG1 (squalene monooxygenase)
- SLP2 (Slp2p)
- KCS1 (inositol polyphosphate kinase)
- ERG11 (sterol 14-demethylase)
- CTRG_01741 (NRAMP family metal ion transporter)
- CTRG_03653 (ERG2 family protein)
- THI20 (trifunctional hydroxymethylpyrimidine kinase/phosphomethylpyrimidine kinase/thiaminase)
- CWH8 (Cwh8p)
- ERG26 (sterol-4-alpha-carboxylate 3-dehydrogenase (decarboxylating))
- CTRG_03190 (thiamine diphosphokinase)
- IPK1 (inositol pentakisphosphate 2-kinase)
- CYB5 (Cyb5p)
- CTRG_02805 (phosphatidylglycerol phospholipase)
- CTRG_05457 (uncharacterized protein)
- RHR2 (glycerol-1-phosphatase)
- ERG7 (lanosterol synthase)
- INO1 (inositol-3-phosphate synthase)
- ERG27 (3-keto-steroid reductase)
- ERG9 (bifunctional farnesyl-diphosphate farnesyltransferase/squalene synthase)
- ERG2 (C-8 sterol isomerase)
- IDP1 (isocitrate dehydrogenase (NADP(+)))

GO term: alcohol metabolic process
The chemical reactions and pathways involving alcohols, any of a class of compounds containing one or more hydroxyl groups attached to a saturated carbon atom.
Identifier: GO:0006066
Synonyms: alcohol metabolism
Parent terms: is a small molecule metabolic process
Child terms with annotated genes: polyprenol metabolic process (2); polyol metabolic process (12); primary alcohol metabolic process (6); alcohol catabolic process (2); alcohol biosynthetic process (27); secondary alcohol metabolic process (20)
